# purine nucleoside triphosphate catabolic process

Organism: Dictyostelium discoideum
Source: Gene Ontology annotations
Aspect: biological process
Evidence codes: IBA biological aspect of ancestor

The chemical reactions and pathways resulting in the breakdown of purine nucleoside triphosphate, a compound consisting of a purine base linked to a ribose or deoxyribose sugar esterified with triphosphate on the sugar.

Genes annotated directly (1):
- itpa (inosine triphosphatase): involved in, IBA

Further genes annotated to more specific terms (1):
DDB_G0272484

Identifier: GO:0009146
Synonyms: purine nucleoside triphosphate breakdown; purine nucleoside triphosphate catabolism; purine nucleoside triphosphate degradation
Parent terms: is a purine nucleoside triphosphate metabolic process; is a nucleoside phosphate catabolic process
Child terms with annotated genes: purine deoxyribonucleoside triphosphate catabolic process (1)
